Disease: mucopolysaccharidosis III
Species: Rattus norvegicus
Database: Alliance of Genome Resources disease annotations
Description: A mucopolysaccharidosis characterized by a deficiency of the lysosomal enzyme resulting in incomplete breakdown of the heparan sulfate sugar chain.
Identifier: DOID:12801
Synonyms: acetyl CoA:alpha glucosaminide N-acetyltransferase deficiency; heparan sulfate sulfatase deficiency; Mucopolysaccharidosis 3; mucopolysaccharidosis, MPS-III; N-acetyl-alpha-D-glucosaminidase deficiencies; N Acetyl alpha D Glucosaminidase Deficiency
Parent terms: is a mucopolysaccharidosis
Child terms with annotated genes: mucopolysaccharidosis type IIIC (1); mucopolysaccharidosis type IIIB (1); mucopolysaccharidosis type IIIA (1); mucopolysaccharidosis type IIID (1)
Evidence codes: IEA electronic annotation

Associated genes (4):
- Gns (glucosamine (N-acetyl)-6-sulfatase): implicated via orthology, IEA based on GNS (Hsa), Gns (Mmu)
- Coasy (Coenzyme A synthase): implicated via orthology, IEA based on COASY (Hsa)
- Naglu (N-acetyl-alpha-glucosaminidase): marker via orthology, IEA based on NAGLU (Hsa) | implicated via orthology, IEA based on NAGLU (Hsa), Naglu (Mmu)
- Sgsh (N-sulfoglucosamine sulfohydrolase): implicated via orthology, IEA based on SGSH (Hsa), Sgsh (Mmu)

Further genes annotated to more specific terms (1):
Hgsnat
